ZNF718 (zinc finger protein 718)
Homo sapiens, ChEA3 tissue library, pancreas

Content: genes co-expressed with the factor in samples of this tissue

Co-expressed genes (300):
ZNF254, RP11-255H23.2, ZNF107, RPL5P14, KIAA0825, ZNF727, ZNF93, TSPYL1, PIAS2, AQR, TMEM33, CTD-2561J22.2, GDAP2, PDIK1L, COPS4, TMEM14EP, ZNF737, SNX27, HMGB3P14, ZNF98, ZNF876P, TBC1D19, DMGDH, ZNF285, RP11-345I18.4,
DR1, ZNF257, ZNF100, TDRD6, BROX, ZNF680P1, MTRNR2L4, ZNF652, SPATA6, RP11-613H2.2, SLC41A2, ZNF92, AC078899.3, CRYBG3, TADA1, CDR1, RP6-22P16.1, MTND5P29, RP11-359H18.2, OFD1P17, ST13P3, ZNF736P1Y, BNIP3P8, RP11-561N12.2, ST13P5,
SYT14, RP11-160A9.3, AC019097.7, ZNF519P3, RP11-114M5.1, RP11-340I6.5, ZNF849P, STX17, IL5RA, FZD3, HNRNPA1P6, SERAC1, HNRNPA1P23, RPL7P10, NAP1L1P2, ZNF733P, RPL7P26, RPL7AP10, AKAP17BP, RP11-608O8.2, TEKT3, AC073055.2, SALL3, CCSER1, HNRNPA1P28,
METTL24, USP44, HNRNPCP3, ZNF723, GPLD1, ST13P4, MARVELD2, BAG4, HS3ST3B1, DDX6P2, ZNF729, AC004938.5, RBBP5, CTD-2538A21.1, MYADML, RP11-347H15.2, DBF4P1, NPM1P14, INTS6, OR8B7P, RP11-39C10.1, GAN, KLHL31, YWHAZP3, SHLD2P2,
RP3-341D10.1, SHCBP1L, TCP11L1, EIF2S2P5, KLHL34, ZNF268, ARIH1, FUCA1P1, ERVFRD-1, CCNL2P1, TPT1P11, ST13P18, CMB9-14B22.1, AFG1L, MTND5P21, ZNF92P2, ERBB4, EML6, TUBBP10, AC011043.2, AC011841.1, ENO4, RP4-791C19.1, SDHCP4, GSTA9P,
TUBB4BP7, AC073264.10, DCUN1D3, RP11-163G10.2, ZNF112, TTC39C, RP11-146N23.1, HSP90B3P, GTF2IRD2P1, RAB19, KCNIP4, UBTFL11, NCOA2, CH17-260O16.1, ERHP1, MYO3B, NDUFB4P2, LLNLF-187D8.1, RPL7P36, CFAP53, PRKN, DTWD2, MTND2P40, RAD51AP1P1, ABHD18,
ZNF625, SPMIP2, WIF1, KLLN, SLC30A7, TUBBP2, UBE2NL, CDKL1, STRBP, DASS-23B5.1, SENP2, RP11-211G3.2, PGK1P2, AC090453.1, MTND4P26, AC010733.5, ZNF284, OR2H2, RHOXF2B, ZNF72BP, UBTFL9, AC017078.1, EPM2A, ZNF578, ANKS1B,
RP11-104C4.6, NMD3P1, GAPDHP2, CRB1, ZNF66, LCORL, MTNAP1, ATP8A2P2, RPS3AP5, LYPD4, CCDC148, MIR9-1HG, HNRNPA1P26, RP11-771F20.1, SLC26A4, RNASEH2B, RP11-420K14.1, NPM1P11, TBR1, MTND1P14, DICER1, ADAM22, CTAGE12P, RP11-792A8.3, ABC7-42418200C9.1,
PPIL6, RPL22P18, OTUD4P1, RP11-503N18.5, LY75-CD302, CTD-3233P19.8, RPS4XP1, ZNF208, PABPC1P1, RP4-673D20.6, CCNDBP1, MARK2P8, RAB12, EFR3B, TMEM239, DSCR8, RP4-814D15.2, RP5-994D16.11, SRGAP2B, MKLN1, METTL15, TNIP3, SLC35G3, RP11-488L18.4, GCM1,
EEF1A1P31, RP11-561B11.1, DNAJB5P1, MTRNR2L7, ANGEL2, PRSS3P1, RHD, RP11-531F16.3, SVIL2P, FAM76A, BCDIN3D, ZNF420, RP11-43P5.1, RP11-93O17.2, CD47, AC004386.4, FLVCR1, PGBD4, ROR1, RP11-631M6.3, ZNF708, RPS3AP46, VEZF1P1, RP11-113I24.1, CTD-2062F14.2,
ACTG1P19, RP5-928E24.4, RP11-307L3.2, AGBL4, RP11-350G24.2, RP13-383K5.4, ILF2P1, CD3G, GPR85, RPS2P45, RP11-548N1.1, EMX2, SBNO1, BRD7P1, RPL7AP69, HMGN1P14, AK6P2, RP11-382J24.2, ZSCAN22, ADRB1, MTATP8P2, RP11-309P22.1, ZC3H10, RP11-638L3.4, RP3-455H14.1,
RP11-694O4.1, PRAMEF17, RP11-159K7.1, RP11-1217F2.22, ZNF736P11Y, RPS5P7, RP11-266E8.2, ANKRD45, RPS20P35, GNAQP1, AC025263.3, RP11-329N22.2, FARSBP1, CDY7P, VN1R8P, CTD-2299E8.1, SEC63P2, AC008686.1, RP5-964H19.2, KRTAP5-4, PSMC1P3, RP11-480O10.2, SCUBE1, RP11-534I8.1, SLC25A48
